domoic acid
Homo sapiens, DSigDB

Evidence: text mining of abstracts

Genes named with it (2):
- SLC25A20 (solute carrier family 25 member 20): PMID 22426395, 24564603, 23865384, 22366222, 24638960, 24638960
- CA3 (carbonic anhydrase 3): PMID 20600646, 24564603, 22883302, 24638960, 20934488, 24347374
